pollen tube tip
Homo sapiens, Harmonizome dataset COMPARTMENTS Text-mining Protein Localization Evidence Scores

The region at growing end of the pollen tube cell, where polarized growth occurs. (Gene Ontology, GO_0090404)

Set type: cellular component
Association: protein-cellular component associations from automated text-mining of biomedical literature
Measurement: association by text-mining

Genes (27):
- AGPS (alkylglycerone phosphate synthase)
- RAB11B (RAB11B, member RAS oncogene family)
- RAB43 (RAB43, member RAS oncogene family)
- CYS1 (cystin 1)
- ARHGAP18 (Rho GTPase activating protein 18)
- STARD13 (StAR related lipid transfer domain containing 13)
- YKT6 (YKT6 vesicular SNARE protein)
- ARHGAP1 (Rho GTPase activating protein 1)
- RAB2A (RAB2A, member RAS oncogene family)
- CYTH1 (cytohesin 1)
- PPA1 (inorganic pyrophosphatase 1)
- SERPINA4 (serpin family A member 4)
- PIK3C2A (phosphatidylinositol-4-phosphate 3-kinase catalytic subunit type 2 alpha)
- PPP1R12A (protein phosphatase 1 regulatory subunit 12A)
- PFN4 (profilin family member 4)
- PFN2 (profilin 2)
- AKT1 (AKT serine/threonine kinase 1)
- PFN1 (profilin 1)
- DECR1 (2,4-dienoyl-CoA reductase 1)
- PYGB (glycogen phosphorylase B)
- PYGL (glycogen phosphorylase L)
- PYGM (glycogen phosphorylase, muscle associated)
- GSN (gelsolin)
- LAP3 (leucine aminopeptidase 3)
- MDH2 (malate dehydrogenase 2)
- MDH1 (malate dehydrogenase 1)
- NSF (N-ethylmaleimide sensitive factor, vesicle fusing ATPase)
